Organism: Homo sapiens
Source: Harmonizome
Chemical-gene interactions curated from literature

## Phenelzine
Genes: BCHE, CYP2C8, CYP3A4, PLCB1, SLC22A2

## dioctyl adipate
Genes: HSD11B1

## arbutamine
Genes: ADRB1

## Phortress
Genes: CYP1A1

## carbinoxamine
An organochlorine compound that is 2-(4-chlorobenzyl)pyridine in which one of the benzylic hydrogens is substituted by 2-(dimethylamino)ethoxy group. It is an ethanolamine-type antihistamine, used as its maleate salt for treating hay fever, as well as mild cases of Parkinson's disease. (Chemical Entities of Biological Interest Ontology, CHEBI_3398)
Genes: SLC22A2

## YC137
Genes: ARTN, BCL2

## 4'-hydroxywarfarin
Genes: CYP2C9, NR1I2

## pirinixil
Genes: CAT

## hydroxypentenal
Genes: AKR1B1

## Furans
Compounds containing at least one furan ring. (Chemical Entities of Biological Interest Ontology, CHEBI_24129)
Genes: HRH3

## norlevorphanol
Genes: CYP2D6

## 3-anisidine
Genes: MPO

## coumaran
Genes: CYP1A2

## benzo(c)chrysene
Genes: AHR, GSTP1

## Oxadiazoles
Genes: AHR, ARNT, CYP1A1, DSG3, FGF2

## semapimod
Genes: BAD, BAX, HMGB1, NOS2, PTGS2

## Ancitabine
An organic heterotricyclic compound resulting from the formal condensation of the oxo group of cytidine to the 2' position with loss of water to give the corresponding cyclic ether. A prodrug, it is metabolised to the antineoplastic agent cytarabine, so is used to maintain a more constant antineoplastic action. (Chemical Entities of Biological Interest Ontology, CHEBI_74838)
Genes: MTHFR, TIMP3

## Cefixime
Genes: RAB8A, SLC15A1

## undecanal
A fatty aldehyde formally arising from reduction of the carboxylic acid group of undecanoic acid. It is a component of essential oils from citrus plants like Citrus reticulata. (Chemical Entities of Biological Interest Ontology, CHEBI_46202)
Genes: OR1D2

## seletinoid G
Genes: ELN, FBN1, MMP1

## SU 1498
Genes: KDR, MMP2, MMP9

## glucobrassicin
An indolylmethylglucosinolic acid that is 1-thio-beta-D-glucopyranose having a 2-(1H-indol-3-yl)-N-(sulfooxy)ethanimidoyl group attached to the anomeric sulfur. (Chemical Entities of Biological Interest Ontology, CHEBI_29028)
Genes: GPX2, NQO1

## Quinones
Compounds having a fully conjugated cyclic dione structure, such as that of benzoquinones, derived from aromatic compounds by conversion of an even number of -CH= groups into -C(=O)- groups with any necessary rearrangement of double bonds (polycyclic and heterocyclic analogues are included). (Chemical Entities of Biological Interest Ontology, CHEBI_36141)
Genes: CBR4, PARK7, PTGS2

## chetomin
An organic heteropentacyclic compound of the class of epipolythiodioxopiperazine. Isolated from Chaetomium globosum and Farrowia seminuda, it exhibits immunosuppressive activity. (Chemical Entities of Biological Interest Ontology, CHEBI_68741)
Genes: EDN1, HIF1A, TNF, VEGFA

## 2-methoxyidazoxan
A benzodioxine that is idazoxan substituted at position 2 by a methoxy group. (Chemical Entities of Biological Interest Ontology, CHEBI_73287)
Genes: ADRA2A, ADRA2B, ADRA2C

## SR 140333
Genes: CRH, IL1B, MPO, TAC1, TACR1

## NPS R-467
Genes: CALB1, CASR, PTH, S100G, TRPV5

## MRE 3008-F20
Genes: ADORA3

## chrysoeriol
Genes: ABCC1, AHR, MTNR1A, MTNR1B, NQO2

## 4-hexyloxyaniline
Genes: NAT2


Collection: CTD Gene-Chemical Interactions
